Organism: Homo sapiens
Source: miEAA, miRPathDB GO Molecular function mature

microRNAs (4):
- hsa-miR-155-5p
- hsa-miR-607
- hsa-miR-615-3p
- hsa-miR-656-3p

microRNA set: Ral GTPase binding
